Organism: Mus musculus (genes given as human orthologs)
Source: Harmonizome dataset MPO Gene-Phenotype Associations
Set type: phenotype
Association: gene-phenotype associations from phenotyping studies of knockout mice
Measurement: association by various assays depending on phenotype

Genes (37):
ST14, NHEJ1, TWSG1, STAT3, BRAF, CASP9, FAIM, BCL11B, COPS6, KIFAP3, PRKDC, ING1, MDM4, TP53, TP73, RORC, TRAF2, RNF8, TMEM109, MAP2K6, NDRG1, BIRC6, RUNX1, PNP, CD247,
DTX1, DNMT3B, MDM2, STUB1, PERP, USP4, KLF13, CDK6, NR3C1, IL15RA, LCN2, ETS1

Set: abnormal thymocyte apoptosis
change in the timing or the number of immature T cells located in the thymus that are undergoing programmed cell death (Mammalian Phenotype Ontology, MP_0009258)
Link: http://www.informatics.jax.org/searches/Phat.cgi?id=MP:0009258
